Organism: Dictyostelium discoideum
Source: Gene Ontology annotations
Aspect: cellular component
Evidence codes: IEA electronic annotation

Genes annotated directly (1):
- DDB_G0272176 (las1-like protein): part of, IEA

GO term: Las1 complex
A four subunit complex, that comprises all the necessary RNA processing enzymes (endonuclease, polynucleotide kinase, and exonuclease) to mediate 'cistronic rRNA transcript ITS2 (internal transcribed spacer) cleavage' (GO:0000448).
Identifier: GO:0090730
Parent terms: is a endoribonuclease complex; is a protein kinase complex; is a exoribonuclease complex; part of cytosol
